# LYRM4

Organism: Homo sapiens
Source: miEAA, NPInter mature

microRNAs (14):
- hsa-miR-1285-3p
- hsa-miR-223-3p
- hsa-miR-218-1-3p
- hsa-miR-582-3p
- hsa-miR-3074-3p
- hsa-miR-34a-3p
- hsa-miR-612
- hsa-miR-548s
- hsa-miR-383-5p
- hsa-miR-4253
- hsa-miR-140-3p
- hsa-miR-433-3p
- hsa-miR-328-3p
- hsa-miR-4252
